Organism: Homo sapiens
Source: GTRD 20.06 (part 5 of 7)
Method: at least one ChIP-seq meta-cluster of the factor in the promoter, -1000 to +100 bp from the transcription start site

Bound genes, continued:
TMEM44, LEMD3, DERA, IDI1, HIVEP3, OTUD4, EDN1, ZMAT3, KIAA1586, ERMN, HSDL1, ENSG00000267618, AL442128.2, PIGN, PCGF1, CRAMP1, MAPK8IP3, ENSG00000227195, ATG4D, FAM87A, KDELR2, CEP170B, ENSG00000232879, AC103952.1, MR1,
TRIM15, NCOA7, TCF25, TMEM78, NRL, HLTF-AS1, ARL6, CRYGN, ENSG00000164053, PELO, RNF157-AS1, AL645941.3, AHCTF1, TAPT1-AS1, PYM1, OR5M2P, PATL2, ANKRD9, CTBP1-DT, MYLIP, SNORA9, NIPA2, GPS1, RORA-AS1, GLCCI1,
AL080276.2, ECHDC2, HLA-C, CACTIN, APP, SLF1, AMN1, ENSG00000270780, KDM5C, COX14, GREM2, SMARCA1, LINC02981, LINC01825, MSLN, YPEL3-DT, NECTIN1, CERS6, RPS27A, UBE2I, SNORD27, PTBP1, AP3S1, RIGI, GALNT3,
LOC101928499, ENSG00000228015, PHF20, AC138207.4, L3HYPDH, ENSG00000266256, ENSG00000279588, AL158071.4, ENSG00000228291, EPN1, MAN2B1, ENSG00000279747, AL353801.1, USO1, MLF1-DT, BROX, AC009086.2, AC008875.1, NUBPL, HNRNPA3, ABCB4, AC011445.1, CRISPLD2, ENSG00000225720, ADSL,
ENSG00000217746, AP001363.2, RUSF1, CD99L2, MPHOSPH9, LINC02090, SHOC2, YIF1A, ICOS, AC069444.1, TP53TG5, CYP4V2, ENSG00000254223, AC127024.2, MCM3, TNFSF12, ARMCX5-GPRASP2, YIPF3, HNRNPC, RPAP1, LMTK1, FAM50B, CEP164, RPL32P3, ENSG00000229143,
ZNF45, ENSG00000271853, ACACA, ITGB1BP2, HEY2-AS1, CFAP99, CELF3, RING1, GPR137C, CCM2L, KHDC4, ENSG00000256237, PPP1R1B, PPP1R13B-DT, APRT, ZNF821, ADAM12, AC003986.2, ENSG00000260608, IGHVII-62-1, EEIG2, ANP32E, DLK2, MAFF, MVK,
PHF2, VAPA, MPDU1, ZNHIT1, PABPC1, FAM86HP, HDIP1, AC021491.1, MIR3613, LINC00957, TMEM161B-DT, S100A16, AL359182.1, GLDN, ZNF17, ENSG00000202344, AC007991.3, ENSG00000197912, TRNAU1AP, TP53INP1, NDUFA8, KLHL17, CLDN12, VPS8, AC010198.1,
PAX5, GPR55, ELOVL4, FABP5, SURF4, GPR19, C19orf38, IRX4-DT, JMJD7, STEAP1, GAPT, CDC73, CDR2L, ANKRD18B, PPP1R14B-AS1, SCFD1, NACC1, ARHGEF9, PVRIG, RAPGEF3, SLC18B1, AL136172.1, C1orf159, STS, PKNOX1,
DEFB1, COX7CP3, FGD5-AS1, TP73-AS2, SFRP4, NEUROD1, LRRC70, ENSG00000272617, LRRC14, SNX17, MELK, LINC00921, AK6, ACADSB, BACE2, ABCC5-AS1, RNA5SP82, GOLPH3, PSEN1, AC145207.1, LARGE2, LINC02611, ENSG00000241990, RND2, H2AC6,
HGD, AC090164.2, PRKCB, MSRB1, ANKRD17-DT, KCTD15, AC008731.1, B3GALNT1, FBXO10, ENSG00000236519, MUC1, LINC01833, SERINC5, C10orf143, MYOCOS, ORAI1, IL26, DOK7, GALNT4, PRSS27, HIF1A-AS3, POLN, ENSG00000103472, ENSG00000228323, ENSG00000237753,
ZNF652, AMZ2P1, PPP4R1, LINC02615, AGO3, LOC107985532, THEMIS2, ZNF420, LNPEP, ENSG00000263212, ENSG00000259288, ENSG00000261303, UBR7, PCSK7, CDK5, FOCAD, NRBP1, DBNDD2, TECR, ENSG00000228801, IL17RB, ADO, CCR7, TXNRD1-AS1, METTL2A,
NBPF26, PIGP, STRN4, LINC01572, ENSG00000260350, CEP19, HSPB9, ZNF526, TRAJ12, PTPN9, LINC01779, AC034102.3, C20orf96, LZTS3, ENSG00000281010, CORO2B, TOB2, SF3B5, ACTB, BKGD, ERF, ARHGEF39, SPTLC1, RHOBTB3, PARP11,
TMPRSS3, LINC02171, AL356488.2, ENSG00000278400, FSCN1, ITGB5, AL008635.1, AARS2, AP2M1, KCNS2, MTTP, SLC16A14, CTH, RNA5SP429, NDUFS7, ENSG00000261496, PRF1, CCDC7, PLEKHF1, HOXB4, AL663074.1, ANXA1, RNF11, CCDC136, SLC38A10,
SLC60A2, TRIM4, FBLN1, SSBP2, LINC02762, ZNF335, STX16, RNPC3-DT, DRC2, ACTR3, TSHZ1, NEB, MON1A, ZACN, NR2F1-AS1, ZNF146, PFDN5, ZNF761, ZNF256, ENSG00000229970, ADGRD1, DOK2, NAV2, PMVK, TTC9B,
AC008115.1, ENSG00000063587, CCDC140, NEURL1-AS1, SF3A2, AC009570.1, ENSG00000256030, MYDGF, ENSG00000257800, TRAJ57, NBN, DCTN5, RRP12, TAOK2, TAF3, RCOR2, ENSG00000227543, CUL5, PHACTR2, BCL2L14, MPIG6B, RPS27AP6, IL9R, KBTBD3, CLINT1,
ENSG00000242147, ENSG00000263505, MANBAL, ENSG00000271538, DHX9, FAM117B, LOC124904522, PUS1, WDR54, GTF2E2, COPS8-DT, EBPL, CDKN2A, ZC3H6, ENSG00000279901, APLF, AC068831.6, ARHGAP27P1-BPTFP1-KPNA2P3, LINC03002, MAML2, PITPNA, AC025283.2, FIGNL1, ORC4, SNORD84,
ZNF730, GNAS, HTD2, SESTD1, PNPLA3, LINC00853, DAZAP2, UNC5B, LOC124900193, MIS18BP1, SLAMF7, GIMAP4, CCDC185, MIR4519, AC090617.1, RPL36AP48, PER3, ATP7A, ENSG00000266561, AL049569.1, ENSG00000259943, GABARAP, RNY4, SLCO4A1, ST3GAL6,
CFAP58, TIGD7, SIRT3, ENSG00000224093, ENSG00000233766, SMYD2, KLK1, TMEM202, KDM7A, MAP4K3-DT, FTSJ3, ECE2, ENSG00000261002, ITM2C, SASS6, DAND5, ENSG00000238132, HMGB1P44, SNHG10, MRPL50, RNU6-535P, GFPT1, ABRAXAS2, SETX, TAF9BP2,
GRK3-AS1, CYP2U1-AS1, ENSG00000278334, GNB1-DT, USP2-AS1, SH3GL1, ACRV1, IGHD7-27, LOC100132834, NRIP1, IWS1, ZBED8L, SPECC1, WASF3, GAS7, AC099343.2, RTN4, ANAPC2, LYRM9, ENSG00000186369, BAIAP2L1, IL18RAP, ENSG00000273015, SLC1A4, GCH1,
DNAJC25, RPGR, RPLP2, RAB3A, LINC02722, VAMP1, CHCHD2, ERCC3, KNSTRN, DNAAF5, AC090164.3, ENSG00000263020, MSX1, PDLIM3, LHFPL6, RTRAF, AC009163.7, ZNF548, ARL16, ENSG00000260281, LINC02518, LIFR, CLIP2, CTSB, ZNF704,
COLQ, ENSG00000279602, KTI12, TAF7, STOML1, RPS3P5, PRMT2, RPTOR, CCDC116, TUT7, TRPM8, EFNA4-EFNA3, CBR1, SUPT3H, TSPAN15, BET1, EPHA2, ARMC6, BDP1, ENSG00000272282, SMYD4, GUCY1B1, ZNF354B, PCDHB3, AC132807.1,
DSP-AS1, MYOM1, DDX49, SAMHD1, ASXL1, NAPSB, DAP3, MIR4999, MAP2K7, PDE5A, KDM3B, TYMP, EBNA1BP2, LINC02709, ENPP4, RAB1A, TFRC, RNVU1-2A, CHRM3-AS2, BTBD6, BCL2L11, MIR4522, DNAAF19, PTPRN, ENSG00000228601,
SLIRP-OT1, MIR5700, TRPM4, BMP4, ENSG00000260519, SNORA44, C17orf114, AC125494.1, AC090912.1, ENSG00000254692, KRTAP12-5P, TSPAN17, SRPRB, STAT6, BSPRY, AC008735.2, AP000432.1, FIRRE, SELPLG, KCTD14, OAZ3, RND3, ENSG00000260338, BLCAP, ENSG00000254860,
MIR7155, RPL7L1P21, BCL2L1, LINC03040, FER1L4, ENSG00000249572, DNAL1, EHD4, LINC01168, AC092611.2, EZR, AC246785.3, FAM229B, STAG3L5P, TMEM87A, ZNF485, ZNF468, ATP5MF-PTCD1, TENM3, ARHGEF1, RTCB, ENSG00000236200, SERPINB1, MYO1B, KRTAP21-3,
HERC6, MREG, RGS5, ADAMTSL1, USP12, AEBP2, ARL5B, WDR62, ENSG00000275674, IRF7, CLCNKB, LOC100128362, PGM3, RHBDF1, UQCRC1, ENSG00000227799, ZNF785, SPICP4, GTPBP8, PNO1, NDN, LINC02829, TAF4, SPATA24, LOXL2,
ELP6, UBE2V1P4, VIPR1, PLEKHA8, LXN, H3C6, MIR609, DNAJC2, PRPF40B, ERGIC1, ZNF833P, NCR3, PIK3R1, TCF7L1-IT1, DHRS9, ARC, FGF14-AS2, VAV2, LY9, IQGAP1, ATP1A1, MIR579, CHD4, CDK19, TUBB2A,
SYVN1, ZDHHC8BP, HSPE1, PPP4R2, CNOT6, ANKAR, TRAV24, BRF1, OR5M9, CDC42EP5, TUSC2, FDX1, CPT1A, WDR3, ENSG00000283339, MRPS16, LSM2, AL135818.1, AC103702.1, AC005703.4, ENSG00000197943, AIFM1, GRK3, SCNN1A, LINC00471,
ATP6V1B1, GPRIN2, ROGDI, ARL2BP, MOCS2-DT, HSD17B3-AS1, ENSG00000230866, MZT1, AP3B1, PCNX2, HDAC7, MIR3934, ZSCAN16, ZNF549, ENSG00000233672, ZFYVE16, MCIDAS, MED25, SWAP70, RASAL2, NFE2L1-DT, RFT1, ZBTB17, MED21, RPS10P30,
ARFRP1, BCL2L2-PABPN1, SMIM30, ZNF880, LRRC10B, TLE2, HEATR5A-DT, RBBP8, STIM2, PRSS2, ENSG00000248578, NME6, REPS2, ALKBH1, LINC01234, RARG, SRGAP3, RPS6P3, CR2, RRP7BP, CTHRC1, ECHDC1, CPSF4L, PPP2R5CP, PCCB,
SRP14-DT, LINC00562, SIX3-AS1, CCDC42, SCAMP2, AL121760.1, MAN1A1, GOLGA2, PIRAT1, TMPO-AS1, FGFR4, AL049775.2, ABCA7, SCARF1, ILF2, LINC00355, LINC02139, ENSG00000257327, CREBRF, BMAL1, SLC25A51, GLIS3, CST7, AC147067.1, ZNF831,
CDKN3, ZNF726, ATP13A3, TELO2, VPS72, RSPH14, GARS1, MCM4, ENSG00000268790, POC1A, POLDIP3, ENSG00000249898, ENSG00000279908, LOC124901449, KLHL20, CCND3, LOC124904380, ENSG00000224886, MIR191, TRAF2, RNU6-107P, CLDN5, WDR93, SKA2, SFR1,
H2BC27P, THRA, AC027018.1, RTEL1, MTMR4, AL513327.3, RNVU1-14, COA4, C9orf43, AC007601.2, ZNRF2, ADPGK, MTFR1L, IDH3G, RMI1, AC009403.2, HSPA1B, ZNF438, AP006621.1, KIAA0930, RPLP0P10, RNU6ATAC, FBXO11, MAST2, CFAP70,
SNHG20, CCNQ, NUDCD3, FAM174B, AC015802.4, CD3D, TSNAX-DT, H2BC14, ZNF235, IL31RA, RN7SL172P, SERHL2, CCND2, HARBI1, MIR4783, NPFFR1, SLC7A6OS, SENP5, MIR4777, RNU6-1190P, CORO1A, ENSG00000280987, SLC9A7P1, R3HCC1, PBX1,
ENSG00000186047, ZNF878, ELAPOR1, TYSND1, ENSG00000249085, NUP133, ENSG00000225463, ZNF517, LOC101926948, PPP2R2B, LINC00838, PPP1R27, TMEM53, AP001178.1, RNF146, GHRLOS, ANKRD55-AS1, UBL3, ECE1, TBC1D31, SEPTIN10, STAC, TNFRSF8, SERPINF1, ENSG00000260455,
DEPDC1, SKI, ENSG00000265118, CDC123, ADGRG5, CEP350, TMEM64, DYNC2I2, ENSG00000230337, AEBP1, AC004825.2, ENSG00000237263, PON1, ZNF445, ARLN, PSD, AC092634.4, TSPAN2, ENSG00000271991, ENSG00000256681, BDKRB2, AC051619.4, TRBD1, CD19, TMEM67,
SHC4, PPP2R3B, CA2, LINC02265, GPRASP2, TGFBR1, AVEN, MAF, NFYB, ENSG00000224418, MMP28, MIR646, ARL5C, ENSG00000244879, XRN2, MISP3, FOXP1, PTGER2, RAB10, ENSG00000257921, B4GALNT1, C3orf80, IGFL2-AS1, CD164, AC068418.1,
RN7SL688P, ENSG00000214035, HYDIN, PPP2R2D, SMAD3, RSL1D1, PRIM1, LINC00602, SPCS3-AS1, POLR1C, FCF1P3, ZNF484, ATP1A3, SMCO4, RPS12, EIF6, RPAP2, UBXN8, DMXL2, LMX1B-DT, KCNMA1, PTPRD-AS1, NOXA1, SNHG4, SCARNA2,
EFCAB13, AL359317.1, SPATA41, ENSG00000198923, RNFT2, CC2D1B, FOXJ1, USP5, ANKRD28, NPRL2, ENSG00000226435, ZNF629, TRAV40, KCNC3, TMEM119, MRPL35, RNU6-53P, AGO2, ALDH1A3-AS1, IFITM2, ENSG00000247049, DECR1, DERL1, TRAPPC13, FAM76A,
FBXO36, TCFL5, TIFA, TRIM65, SRA1, SERPING1, CTC1, ENSG00000259053, AC245014.1, HECW2-AS1, SLC27A2, PPP1R18, SYCE1L, JMJD1C-AS1, ENSG00000225806, PCBD2, ENSG00000236420, RBPJL, AC103591.3, ENSG00000248621, GJA3, ZNF503-AS2, DNPEP-AS1, NIBAN3, AL020994.1,
MHENCR, RHOA, BTN2A1, C11orf65, SEMA5B, BTBD19, CREBL2, RPS19, LINC02218, ACAP1, PINX1, EIF3B, ARHGAP11A, ACER2, RASGRP3, TRHDE, FSIP1, DGKI, ZNF225-AS1, TMEM106B, ZKSCAN2, HBD, HIGD2A, ENSG00000221031, ENSG00000228667,
FLJ46284, ASB8, FERMT3, MARCHF10-DT, AMIGO1, EEF1B2, ENSG00000234283, MIDEAS-AS1, RNU4-9P, HNRNPH2, STK33, SNX18, SGMS2, DSE, FRYL, IGSF3, RAB11B-AS1, IL19, ADAMTS7P1, MIRLET7A1HG, RAET1K, OBI1, SPATA4, IGHV3-64D, PDE2A-AS1,
POLR2F, MT-RNR2, ERI3, ENSG00000247317, MRPL43, AC012363.1, FBXL4, NUDT5, STUM, AL691482.3, AP1B1P2, MRPS7, PPM1D, PSKH1, C19orf25, E2F8, ALDH18A1, MDP1, UGDH, HAPSTR2, ENSG00000254670, AC022903.1, LILRA5, CLK3, ENSG00000233483,
MIR4795, ENSG00000266950, MIOS, VSTM4, SLC25A17, NMRK1, KCMF1, POFUT1, ENSG00000283617, ENSG00000279781, SEPTIN3, AC095057.2, INPP1, PLS1, MACIR, ESD, ARL4D, DUSP22, DNAJC8, FKBP5, PRKCA, NIPSNAP3A, LOC101929270, SLC2A9-AS1, TICRR,
SLC50A1, AC119396.1, ZNF394, ENSG00000224407, FHIP2A, HPS3, ADORA3, SLC9B1, USP42, ENSG00000212978, ZNF584, EFCAB5, NCOA4, TMEM130, TMED2, BST1, ENSG00000280356, OTUB1, AC015813.1, AC078929.1, TRAV8-3, SLC22A14, ENSG00000283064, FKRP, VMA21,
ANXA6, TTC28, QTRT1, ENSG00000279446, RNU7-10P, TRPM3, EXOSC5, LRP4-AS1, NUP155, AVIL, APEX2, S100A7A, TEX14, AC048341.2, ENSG00000257878, OR6P1, ENSG00000251516, NT5DC3, CDK2, ZNF44, APIP, CLUHP5, CPA3, TTLL6, AL157904.1,
WDR13, KAZALD1, EGLN2, AGFG1, ENSG00000237118, KBTBD4, BATF, TOX-DT, FAM228B, RNU6-919P, SCN1A, HCST, LINC00528, DNTTIP1, TH2LCRR, USF2, DEPDC4, GSG1, MIR3165, VCPKMT, AL161772.1, PTPRO, CARHSP1, MIR6089, TROAP,
SMG1, SMASR, DDX41, U62317.1, TMEM209, KAT7, DNPEP, METTL22, TNFRSF10A-DT, PELI2, ENSG00000258511, CYP11A1, PLCXD2, AURKAIP1, RNPEPL1, SH3BP4, DFFB, ELAPOR2, PAPOLA, ZSCAN23, AC116366.1, HSF1, TGIF2-RAB5IF, PLAUR, CDCA7,
ENSG00000267325, STYXL1, ENSG00000259498, USF3, VPS9D1-AS1, AL121845.4, BICRAL, DCAF13, KIF21B, RNF19A, ENSG00000225938, CXCR4, FAN1, DCAKD, BLVRB, AL031123.2, ENSG00000183308, RASSF8-AS1, GIMAP1-GIMAP5, ATP6V1E1, PGAP6, ENSG00000232912, ELAC1, TMOD2, HOXB9,
TMIGD2, AL049775.3, ENSG00000229921, AC004895.1, ENSG00000227242, RNF207, TRAM2, FUT3, XRCC6, PELI3, AC008063.2, FKBP2, MIR199B, TMEM127, SH3TC2-DT, VPS25, STAT2, ENSG00000279913, KLRD1, SYK, MTIF2, RAET1E, BAG5, PARAIL, ALDH5A1,
HNRNPH3, ATF7-AS1, C12orf60, ADAMTS14, RPL36A-HNRNPH2, AL158832.1, ENSG00000255465, SPATC1, SLC26A11, ENSG00000248121, CPED1, C9orf78, ANKRD63, NTNG2, ICAM4, FAM162A, UNC5A, CDK5R2, ETNK1, ENSG00000159216, VRK1, PRMT6, PLB1, LIMK1, NECTIN1-AS1,
CHKA, SAV1, USP48, SPRY1, ENSG00000250522, LOC101928940, PURA, ONECUT3, POLR2C, CIMIP1, CLEC16A, LRRC71, GLOD4, TMEM59L, ENSG00000258256, SGSM2, CCDC171, ENSG00000272762, ENSG00000258446, ENSG00000279369, BZW1-AS1, CPB2, ZNF697, DTL, AC096649.1,
RPS23, AC127459.1, ENSG00000268889, HSD17B13, LOC100422639, ERI1, ENSG00000229228, RNF32, GABRP, LOC124903037, TEX26-AS2, AC136475.7, JRK, LMF2, PPIG, ENSG00000259404, ENSG00000255968, PCYT2, ENSG00000254644, LZTS2, CAMK2N2, ZNF222, H2AC10P, AC004817.3, TYK2,
PPP1R16B, ZFYVE9, SDHA, WBP1, DYRK3, AP3B2, MICALL1, UMAD1, ZNF572, HES2, MOB3B, LOC101928093, HIST1H3C, ENSG00000198948, NFE2L1, VIRMA-DT, MRFAP1L2, SIRAL2, ENSG00000239528, RNVU1-6, LOC107986277, DOLPP1, LRMDA, RAB28, SGMS1,
ORAI2, FRS3, AC007014.1, LZIC, FAUP4, SLC35B2, LAMA2, WDR35, SPRING1, AC011445.2, ENSG00000235790, ENSG00000254286, GUF1, ENSG00000272086, PIBF1, TMEM184B, AL512506.1, WAPL, LINC03133, TMC6, NDUFAB1, ZYX, MGAT3, PALM2, ENSG00000215838,
DMP1-AS1, SLC67A2, CHD2, GTF3C4, ENSG00000267654, ENSG00000237138, TIPE2, CAPN7, TTLL4, SLC16A9, CCDC33-AS1, LRRC17, FGF18, SENP3, FXR2, CCNJL, BLNK, MAF1, MIR4706, CHRNA1, ATP9B, PRMT7, AL590787.1, ZNHIT3, GRK6,
LINC02684, CRACD, LIX1L, ENSG00000255819, SLIT3, ARSL, JAK2, FCGR2A, RBPJ, ENSG00000214533, AC132872.2, PIK3R5-DT, RNU4-2, AL050343.2, AL023803.3, SEZ6, ENSG00000267396, SPAST, ENSG00000224662, PRKCQ-AS1, AC090115.1, NIPAL1, FMO5, ENSG00000266904, TEP1,
NOSIP, RPL23AP7, LINC01812, UBE2R2, ZSWIM6, MS4A5, ENSG00000235371, LINC01563, GFM2, ZNF490, UBE2S, ENSG00000259609, FOXN2, ADAD2-AS1, ADRA2B, ENSG00000250666, ESRP2, RNF187, INTS13, EEA1, NDUFB8, WDR75, ENSG00000224043, PMM1, NECAB3,
CDR2-DT, NLRC5, C20orf204, CEROX1, ITGB8, MSH3, GS1-24F4.2, AC005759.1, VGLL4, ENSG00000188002, SMC2, DPY30, C1orf54, ENSG00000233626, AC113192.3, CCDC33, MTA3, TYW2, RHOBTB1, GRAP2, TRAPPC10, AC004233.2, PICSAR, TMEM245, CMC4,
ZBTB7A, ENSG00000256847, LINC03227, COQ8B, PI4KA, ZC3HAV1L, HINT2, STRIP2, ENSG00000227036, SH2D6, HOXB7, PLXNA2, RPL17-C18orf32, FOLR1, PHF23, DHRS4L1, DPP7, GXYLT2, MIR425, AC111170.1, RNF216, SERPINA2, ENSG00000227513, RALGAPB, ENSG00000231513,
CDK5RAP1, IQCC, TMT1A, NUS1, LOC100128770, ENSG00000255568, LINC00426, AC002470.1, AC010654.1, TNC, SDK2, ZKSCAN2-DT, TC2N, GLA, RPS15A, SLC17A2, STARD4, GON4L, HAGHL, SEC31A, ZSCAN25, MYOF, ZNF141, MRPS28, RN7SL382P,
TMEM205, SFI1, RNU1-103P, AC020978.4, CDK8, ENSG00000269859, C1orf216, LINC01132, SNORD49A, CLIC1, DNAI1, XPNPEP3, QPCTL, ENSG00000225365, ENSG00000228201, NKILA, JAK3, BLOC1S5, LINC02481, DOLK, HCFC1R1, NUDT13, SUZ12, FGL2, AL355001.2,
LY75-CD302, SLC25A16, MIR2113HG, RPSAP49, GTPBP4, ENSG00000279209, PCYT1B, ENSG00000142539, NFS1, ABCG4, NELFE, NFYA, KCNA5, ZC4H2, ENSG00000248278, ACP1, RBM26, C17orf75, AP001063.1, BEND3, LONP1, GIT1, CD5L, CFAP298, DUSP10,
ENSG00000265818, CLPTM1, SYT14, ENSG00000225850, PRDX6, GIMAP6, DVL1, TMEM198, PWWP2B, SYT5, ANKRD7, ENSG00000225039, MIR1260A, RRP8, ENSG00000272822, NCAM1, RAB24, AC096992.2, PPP1CB, QPRT, AP000547.3, CYP51A1, ANGPTL6, DNAJC9, ARHGAP19,
CALM1, ANKRD34A, ENSG00000272994, BCAS4, UFM1, AC019118.2, MPLKIP, CAP1, CYBA, TTC9C, CCL3L3, RNF217, RTP4, VMA22, GPR160, PDZPH1P, TMPRSS15, ENSG00000239280, ARVCF, RNU6-563P, PCIF1, LOC124906712, ENSG00000263293, ENSG00000272772, RN7SL749P,
OGFR, GANC, MED13L, LRP2BP, ADPRHL1, PRR4, CIAO2A, IQGAP2, TRIO, CAMK1D, ENSG00000231916, LINC01342, MRPL44, SPCS2, GLYATL2, TMEM41A, RN7SL299P, NKPD1, UROC1, MAZ, ENSG00000240216, ARHGEF26, PHYH, ELOA-AS1, LCP2,
DNAJC21, CPLANE2, DAAM1, PDE3B, OSR1, ENSG00000272734, ERCC6L2-AS1, FAM227B, SGK3, DENND1A, CRTAP, ENSG00000267827, ENSG00000233975, AGBL5, RILP, ZNF251, PLEKHJ1, XPOT, RAF1, TRAJ4, LOC124900179, PPM1J, CFAP46, POMGNT1, CHN1,
PI16, RASL10A, POC1B-GALNT4, ZNF225, ABCA1, TAB3, MIR4664, ENSG00000229694, NET1, AL355297.2, LRRC25, IER3IP1, ATP5F1E, AC108058.1, ENSG00000203497, C6orf52, PTDSS1, POPDC1-AS1, FBXO31, CD244, DDIT4L, KTN1-AS1, EHBP1L1, BASP1, CMTR1,
MDH1B, CSNK1E, MIR5588, SLC12A5, ENSG00000260249, RBFOX2, LCA5L, LOC124906209, AHDC1, AL023881.1, ZNF334, ARMC9, NFKBIA, THY1, UBN1, S100A11, HSD17B12, CTB-30L5.1, ENSG00000162699, RPPH1, MRPS14, HDAC2, TAF9, ZNF625, PANK1,
CDKL2, LOC105274304, GYS1, TRPM7, C1QTNF1, ACVR1B, AC000403.1, FZD10, CYB561D1, CPS1, LLPH-DT, APBA1, HACL1, SPTAN1, MLEC, CDH3, RNVU1-23, ENSG00000230138, RAP1B, WDR44, LINC00479, RNU6-220P, POGZ, AK9, ADAM10,
NSMCE1-DT, ENSG00000278643, MIF4GD-DT, SH3BGR, RUNX1T1, ENSG00000261487, LIPT2, TUBA4B, CHN2, LPIN2, LRPAP1, ANKHD1-DT, ENSG00000213104, MC3R, LILRP2, XRCC3, SNAPC1, AC005828.4, SH2D4B, KIRREL3, RRN3P1, ZNF395, COMMD3-BMI1, CEP70, ENSG00000228481,
CLHC1, FHIP1B, MIR4500HG, IKZF1, GTF2H5, CMC1, ZNF419, ITGB1BP1, ZNF23, EHD1, ENSG00000257379, AC008443.4, LIPC, AL359397.1, LY86, APMAP, LIPH, KIFC2, ENSG00000279397, MIR1208, CDCA2, ENSG00000280040, ENSG00000251015, LINC00642, EMG1,
TBP, PRCP, ENSG00000229539, DPY19L2P1, ZNF385D-AS1, BICC1, ZNF768, EIF4E2, ENSG00000226067, C2orf76, VEGFB, ENSG00000238279, CNR2, CREB3L4, LOC102723305, RMI2, IMP4, NCOR1, ICA1L, ENSG00000236591, LRRIQ1, MSH5, H2AC9P, ENKUR, SLC40A1,
MCEMP1, ASCC2, CPNE2, NCCRP1, SLPI, ENSG00000242736, ELMO2, RCBTB2, ZNF511-PRAP1, DNAJC4, KYAT1, PGK1, PIAS1, IFT80, ATP6V1G2-DDX39B, ENSG00000272869, PARP1, LOC101927608, ENSG00000198106, AC104184.1, MKRN2, LINC01280, ENSG00000279988, CMTM3, MIR3196,
IGHJ1, CD99P1, SLC12A8, ADD3, AC087623.1, HTR2B, LOC400627, SERTAD1, ALG5, ZNF841, GALNT13, ENSG00000236021, SHC1, JARID2-AS1, LOC105372435, FAM124A, ZNF136, PRSS57, ZNF302, MED8, HLA-DPA1, MIB1, ENSG00000258271, IFT43, DYNLRB1,
ENSG00000232546, AL354836.1, SLC2A14, RALB, SNTG2-AS1, FTH1, GFOD1, TMEM273, PSMA3-AS1, ELP4, WASHC3, ZNF239, EVA1A-AS, BRPF3, FTO, NABP1, TLCD1, ENSG00000259635, ENSG00000227540, LOC100507250, DNAJA2-DT, IRF4, GGN, H3C11, ENSG00000166272,
PPP1R11, UQCRC2, HASPIN, LOC391713, KCNJ4, ATP2A1, ENSG00000228903, KIR3DL2, AP002008.1, RPS2P32, KAT5, LINC01134, ZCCHC14, AC108002.1, ZNF274, H3C12, ISOC1, KHNYN, NCAPD2, DCXR, ENSG00000272647, ENSG00000229291, RNU6-358P, RPL19, RN7SL741P,
RAB35, ENSG00000213060, HAX1, ENSG00000274265, AKR1B1, MBP, NTPCR, PXK, LPAR5, ENSG00000267180, MIR4269, H2AZ2-DT, LINC01391, TAFA2, LOC100289230, CTDNEP1, BCOR, MTMR3, SIAH1, AC069185.1, FLJ30679, LOC100422497, LINC02068, PTPRD, AC116651.1,
AKR1D1, ATP5PO, ORC3, AC087164.1, SNCB, MIA2-AS1, TMEM161B, ENSG00000270711, BTBD10, SLC38A5, ATP6V0C, AC002101.1, MIR182, YAF2, C8orf44, SEPTIN11, FBLIM1, ARHGAP45, IL17RE, SMAP2, BST2, ENSG00000230091, LINC00454, MLLT3, PHKA2,
SIPA1L3, RNU7-55P, ENSG00000233070, NPTN, AC020922.4, SFXN4, CCDC121, NRDE2, IGFL3, ZWINT, ENSG00000213999, RPL21P126, CD47, BLK, CSF2RA, LINC02356, CRHR1, PIF1, CLSTN3, TIPARP, AC135178.4, POMT2, C10orf88, DPYSL2, UGT8,
ST20-MTHFS, SYT11, BMP8B, H3-3B, NIPA1, WIPI1, ENSG00000276991, SACK1H, NUCB1, ACY3, FBXL5, PLEKHA5, CFL2, GRB7, LINC01270, ENSG00000253603, SPECC1L, PTGR2, MT-TW, RAPGEF6, RPS5P5, PTPRE, SH3GL3, ENSG00000271576, IBA57-DT,
AC005332.4, OXR1, ENSG00000214301, ZNF425, HPX, LINC01278, DPH7, AKAP3, SCN3A, CDK11A, SIRT5, ZNF362, KLRG1, ATOX1, GADL1, CFAP68, MTUS1, UBIAD1, SLX4IP, BPTF, ENSG00000229421, LRG1, DNAJC24, ENSG00000283467, ENSG00000182057,
AQP6, RBM12B, CLEC10A, ENSG00000253299, DIMT1, DDX25, AC096745.2, REX1BD, LOC105372295, ARMC3, SCYL2, AKAP13, COL5A1, AC242426.2, NEK9, LOC124904613, SCLT1, KLF15, CFAP52, AC025154.1, ENSG00000227775, MIR23A, CCDC149, FYB2, TJP3,
ZNF875, ENSG00000259555, HINT1, ZSCAN29, ENSG00000237530, LOC101928295, NCOR2, TDRD7, JAKMIP1-DT, AL365330.1, HOOK3, ENSG00000279048, TOB1, C16orf86, DHX34, TNNT1, IGHVII-33-1, SH2B1, TMEM204, NAF1, ENSG00000229152, SUGT1, ENSG00000273137, CEP68, SELENOK,
ENSG00000277469, CDCP2, VPS37C, SNX16, SRRM2, SCGB2A1, MRPL32, HLTF, HECA, HIVEP1, NUCB2, NUP50, FSD2, IGLL1, TM4SF1-AS1, ZNF540, ZBTB7C, AL445248.1, SAMD13, ZNF774, SRCAP-AS1, LOC105369728, RORC, IDH2, CYFIP2,
WHSC1L2P, SS18, IK, ARHGAP40, SMIM26, ENSG00000233509, FRG1BP, TSHZ3, ENSG00000270282, RNU1-19P, ZNF667-AS1, LGR6, ZNF260, RNF214, RPS10P23, ZNF665, ENSG00000270587, EXOSC3, KCNK10, ENSG00000280138, AC009126.1, FCRL3, LINC01907, TEX22, RNU6ATAC32P,
ZNF536, ISCA1, TRMT5, LRP10, SLC25A30, LRRC34, MBD5, CFDP1, RALGPS1, PSME3, MIB2, ENSG00000268053, AL133343.1, ENSG00000277427, TAP1, TEFM, ENSG00000250061, COXFA4L2, COA8, AC015819.2, FAM32A, UPF1, CSTF3-DT, PPP1R3F, ZNF506,
ATP2A1-AS1, KCTD21-AS1, RHPN1, ENSG00000213148, POLR2L, ARRDC4, ETNK2, HECW1-IT1, ZNF343, WSCD1, NDUFA6, AC084781.1, SPC25, GTF2IP12, DDX19A-DT, CFAP221, NHS, ABHD13, EXOSC9, SF3B3, PHC2, ENSG00000259953, MIR762, IFT122, ZNF702P,
DTD2, LINC02610, BX323046.1, ENSG00000266858, SCO2, USP51, CIPC, ENSG00000230634, ENSG00000268804, TRAJ34, PPP3CB-AS1, CIROZ, UBE2B, ING5, LRBA, PI4KB, MCL1, AC092807.3, KIF4A, SMCO1, FXYD2, C2orf15, PM20D2, GBX2-AS1, PALS2,
ENSG00000258934, POLE, SERINC4, WSB2, ZMYND12, FCHSD1, ENSG00000255104, ADNP, SNX20, KLHL12, BCL7A, CALM2, GLUD1P3, AC020978.3, AHRR, AC011731.1, OAS1, VKORC1L1, IGHV1-24, ATR, KLHL33, ORAI3, SCIMP, LGALS2, AC087623.3,
MNDA, TNRC18, TIALD, DOCK4, ENSG00000216331, DZIP3, SYPL1, AL445645.1, FSD1L, AC103925.1, SLC35A2, MBD6, FGGY, SNX33, C1GALT1C1, PIK3AP1, TONSL, ADPRS, NAPB, TNFRSF21, PEAK1, SLC2A13, CAMK2A, ENSG00000272273, MYL11,
VPS33A, AC100863.1, AC084125.1, NDUFA10, AC008622.2, AC074135.1, IDH3A, ZFP30, HNRNPA2B1, RN7SL471P, ENSG00000243044, RCL1, CHCHD10, AC004801.5, PLBD2, MIR4470, SLC20A1, CORIN, ENSG00000254240, CSKMT, E2F7, ENSG00000237947, EPSTI1, ENSG00000225407, USP8,
PSMG3-AS1, GNA11, DLGAP1-AS6, CAB39L, ENSG00000262304, C1QB, COQ10A, ENSG00000266933, RASSF3-AS1, ENSG00000276975, ENSG00000236514, CARNMT1, SEZ6L2, ENSG00000225742, CETN2, STEEP1, LNC-LBCS, AC090559.2, ZFP36L1, MIR4733HG, FAM222A-AS1, TBATA, YBX3, ENSG00000255439, ACO1,
TMEM217, MAST4, IFT74, GLIPR1L2, CCZ1, GOT1, HUS1, NLE1, MTMR7, ENSG00000277112, CRIM1-DT, SLC2A12, WTAP, IER5, MEA1, DOC2A, TMED3, PLXNC1, KCNA1, C11orf16, ZNF747, UQCC6, GFI1B, EDEM3, AC092068.1,
MIR7845, AZU1, ENSG00000274520, CSMD3, AC118658.1, TUBGCP4, CCAT2, ADA, TMEM120A, SLC4A8, ZNF558, TAFAZZIN, AC099811.5, GARIN2, ABI3, ADAM5, ENSG00000224769, RPS17P12, EIF4G2, N4BP2, BFAR, COX19, MIR548T, CCDC148, APPL1,
TMEM258, AGK, H2BC10, POLK, YLPM1, ENSG00000280135, BRD4, ENSG00000280194, TM6SF1, OGN, ADAM28, NFATC1, ENSG00000272693, PCDH9, ZBTB22, HS2ST1, RASA1, LINC01016, CETN3, ENSG00000242770, CKAP2, FBXW11, PPP6R1, ANKHD1, SLC5A3,
UBE2J1, NTSR1, AL133240.1, GBP3, SMYD3, STARD6, MRPL28, USP47, LRRC49, B4GALT5, MRPL38, ARHGAP24, ENSG00000259595, PHC3, GRM4, RBM22, ACOT11, SLC7A7, CSTF3, ENSG00000231991, FAM110C, ME1, PSMA4, RFX4, SFXN2,
ENSG00000276627, AUP1, PCNP, RAB27A, RAP2A, SLC2A6, ZNF114, ENAH, AC008659.1, MBL1P, AC112693.3, ERAL1, AL157392.5, GPAT3, ENSG00000279354, ENSG00000231547, RPS4X, GPN1, PPIL6, DRC4, ENSG00000279693, RRP9, PAFAH1B1, RCC1L, HMBS,
PHF20L1, NBEAP4, NSRP1, BRI3BP, PFKL, PMEPA1, LINC03014, CDIPT, RPL23AP79, ATP5MC3, ABHD14B, COL9A3, IPO9-AS1, BCS1L, SCAMP5, LAMP5, KIF2A, MYO16, CLN5, AL591222.1, ENSG00000171570, RARS1, SNORA50C, AL359551.1, LIX1,
STYX, PPP1R13B, HSH2D, LSM14B, FRG1-DT, WRAP53, WBP11, SMARCAD1, PTPN18, LAMTOR5-AS1, ARFIP1, PTMS, POU5F1, ENSG00000159239, CYP2W1, ENSG00000273062, GADD45GIP1, PGLS, PER1, ENSG00000219039, SETP11, MFSD2A, LGALS9, NEO1, LIN54,
C6orf58, REEP5, SPESP1, BUD23, TEKT5, ZRANB2-DT, PRDM4, TRAV8-4, GSDME, ZNF746, OSBPL10-AS1, EIF2AK3, MRGPRG-AS1, NUP107, AC060766.4, ILKAP, DHRS3, COPS6, FCER1A, ENSG00000267340, SEMA3G, SFPQ, BLOC1S6, ZNF75A, SIDT1,
GCAT, ENSG00000270332, RPS23P9, AC007563.2, RAB39A, SELENOM, LINC01871, AC231533.1, NEURL2, IQCB1, NMT1, AC108142.1, LSP1, AC137590.1, FAM225A, CCR1, NOP14, ILDR2, MAST3, ENSG00000260302, BRINP2, CD1C, ENSG00000261614, PGCKA1, TNIP2,
EIF3G, MRPL49, TFIP11, NRSN2-AS1, AC103724.3, XKR7, DDR2, TNFRSF19, TRUB2, ENSG00000239944, LOC124907978, HSP90AA1, LONRF3, ATF7IP, SNORA13, AC006157.1, MIR4672, ENSG00000224311, LINC01915, SHH, DNAJB5-DT, RASL11B, HSPBP1, TCTA, LINC02957,
ENSG00000236307, STK40, AC115618.1, ZNF582, SLC25A37, SYNCRIP, GAR1, SDAD1P1, ITPRIPL2, NOC3L, HPCAL1, METTL17, IL37, ENSG00000269921, NLRP3, PGM5P2, NFATC2, CDHR3, MRAP, HRH1, AP001437.1, MIR31HG, MTERF3, FOXJ3, GOLGA3,
DNAAF11, LIPT2-AS1, FOXS1, H3P41, TMSB4X, LINC02169, GPKOW, AC005625.1, CSRP2, ZNF626, ATG3, TRBV26, CCDC110, ENSG00000220871, XXYLT1-AS1, PCSK5, GTPBP6, PIK3CD-AS2, NCOA3, LINC02728, HSPA1L, CUL7, MT1E, TSG101, PANO1,
AC242842.1, CYSTM1, VMA12, ZER1, ETFDH, PTK2B, PHTF1, AC108693.2, ENSG00000229401, MIR548AL, ZNF568, PPP1R3E, HM13-AS1, AC133065.1, ARNT, ZNF184, ZFAND2B, PRRC1, AC243960.3, PIP5K1C, TRAF5, KLRC1, GTF2H1, NAA15, DNAJC14,
GSE1-AS1, ACADVL, METTL2B, LIMCH1, CCND1, ATP6V0A1, VAMP5, DNLZ, ASIC4, MERTK, ATG12, MCPH1-DT, MTR, KCTD19, INTS4, SLC22A5, FAM216B, CAPZB, MYBPC1, H2BC8, DSCAML1, ERAP2, STIMATE-MUSTN1, LOC124900372, PNISR,
SLC30A9, TUBGCP5, FAM131C, ZMYM2, COPG1, NELFCD, UBQLN2, SRRT, CASZ1, SHROOM2, EML3, NPSR1-AS1, LOC105372480, PRELID3BP5, AP1G2, SH3RF1, MAP4K5, ENSG00000177337, GABRB2, TTC21A, RSF1, DPP3, CYTIP, AL162258.2, HDAC11-AS1,
PPP1R3C, ENSG00000144455, SHROOM1, MAPKAP1, BMP3, H2AC4, GLYCTK, CYP46A1, GSTO1, RNU6-1150P, PIK3CD, MICB, ARRDC1, NTN3, ING1, PDE1A, LINC02914, GSTO2, RBM28, CARD8, LTK, ZMYND10, UBE2M, MIR600HG, TMEM38B,
RASAL2-AS1, HMSD, MLLT10, ENSG00000225690, ZFAND6, FAM3C, RNU6-752P, WDR1, AC017104.3, CPEB2-DT, WDR25, CNGB1, CIP2A, S1PR1, DERL2, KRTAP16-1, LINC01943, GABBR1, ASPSCR1, SMIM22, POLR2J3-UPK3BL2, WASHC2C, AC120498.9, GIMAP2, CPLX1,
SNX30, MPPE1P2, ARAP3, LACTB2, PRKAG1, MBNL3, KPNB1-DT, OSER1, MYCBP2, ALLC, LAMC1, LRP11, RPS26, AL645608.2, LOC105375844, BPIFB4, MYBPHL, DCK, FASTKD5, RALGPS2, ENSG00000225118, LOC124904478, AC145207.7, BCRP2, LOXL1,
FAM91A1, LYSMD4, CCT7, NPIPB2, KIFBP, LLPH, PRKAB1-AS1, AC004584.1, GRAMD1C, XPNPEP1, MINDY3, GLMP, AL160313.1, ENSG00000126861, HDDC2, MRPL2, RYR3, HEATR5A, IKBIP, TOR3A, AKT3, DLX1, TSEN15, TMEM263-DT, FLNB,
GATC, ENSG00000267532, DPY19L2P3, OSGEPL1, MRPL34, VSIG10, TOM1L1, RNU6-1, TP53TG1, PITRM1, RBM20, UBAP2, RNU6-1231P, MX1, MSRB2, DSCC1, DHRS12, IFI44, MRPL12, IDNK, KHDRBS3, MACO1, FARSA-AS1, AP000692.2, COPA,
TLR10, SAXO2, LINC02470, UMODL1-AS1, S100A10, SLAMF8, RPS26P21, DQX1, SULT1B1, SBF2, PLEKHA6, ZNF286A, RIOK1, MYO19, LOC107984948, SSH2, NEIL3, ZC3H11A, SPRYD7, ENSG00000215790, UBE2L5, CDK6-AS1, AL121985.1, RAB35-AS1, KCNK12,
Z93930.3, CCSER2, ZNF528, ARLNC1, COMMD3, TMEM169, RREB1, HSBP1, HMGCS1, TOMM40L, ANKRD17, AC116337.3, PIP5K1B, ENSG00000260371, ENSG00000269646, AC048344.4, WDR5B, TTC16, DCUN1D2, BCAR1, WDR18, MYMK, AC012313.7, DNAAF4-CCPG1, SETDB2,
ENSG00000246982, UROD, NOL10, COL6A1, SEC23IP, ROPN1L, LOC105373346, GPX5, ENSG00000239828, RTP3, PNRC1, ENSG00000277718, H2AC21, VPREB1, GADD45G, MAPRE2, LINC00477, TMEM18, RNF5, HHLA1, RAB5IF, TSKU-AS1, MLNR, ENSG00000258051, B3GALT4,
SLC71A2, CSE1L-DT, SSPN, ENSG00000230630, LRIG2, PLEKHG6, ITIH1, MIRLET7F1, THEMIS, SKA3, CENPBD1P, NDUFS5, ENSG00000283189, STX5, ACP5, ZNF232-AS1, TRAPPC12, SPATA7, CPA6, ITGAM, CCAR1, ENSG00000259409, ZNF473-AS1, COTL1, FGD4

Factor: MYB (MYB proto-oncogene, transcription factor)
